GO term: monoacylglycerol catabolic process
Species: Xenopus laevis
Database: Gene Ontology annotations
Description: The chemical reactions and pathways resulting in the breakdown of monoacylglycerol, any ester of glycerol in which any one of its hydroxyl groups has been acylated with a fatty acid, the other being non-esterified.
Identifier: GO:0052651
Synonyms: monoacylglycerol breakdown; monoacylglycerol catabolism; monoacylglycerol degradation
Parent terms: is a monoacylglycerol metabolic process; is a acylglycerol catabolic process
Aspect: biological process
Evidence codes: ISS sequence or structural similarity

Genes annotated directly (2):
- abhd6.S (abhydrolase domain containing 6 S homeolog): acts upstream of or within, ISS
- abhd6.L (abhydrolase domain containing 6 L homeolog): acts upstream of or within, ISS
